Organism: Homo sapiens
Source: Harmonizome dataset HMDB Metabolites of Enzymes
Set type: metabolite
Association: protein-metabolite associations by manual literature curation
Measurement: association by literature curation

Genes (34):
PNPLA4, APOA5, PNLIPRP1, MGLL, LIPE, LIPF, CPT1B, PNLIP, APOE, CES1, LPL, PNLIPRP2, MOGAT2, CETP, APOA4, APOB, CEL, LIPG, DGAT1, APOC3, P4HB, MOGAT1, PNPLA3, LIPA, LIPC,
DGAT2, APOA1, MOGAT3, SLC27A1, CPT2, CD36, CPT1A, PLB1, MTTP

Gene set: TG(22:1(13Z)/18:4(6Z,9Z,12Z,15Z)/20:4(8Z,11Z,14Z,17Z))
Link: http://www.hmdb.ca/metabolites/HMDB51828
